farnesyl diphosphate kinase activity
Mus musculus, Gene Ontology annotations

Catalysis of the reaction: 2-trans,6-trans-farnesyl diphosphate + ATP = 2-trans,6-trans-farnesyl triphosphate + ADP.

Identifier: GO:0047887
Synonyms: farnesyl-diphosphate kinase activity
Parent terms: is a kinase activity; is a phosphotransferase activity, phosphate group as acceptor
Aspect: molecular function
Evidence codes: IEA electronic annotation; ISO sequence orthology; ISS sequence or structural similarity

Genes annotated directly (1):
- Nme1 (NME/NM23 nucleoside diphosphate kinase 1): enables, IEA; ISS; ISO
